# protein farnesylation

Organism: Schizosaccharomyces pombe
Source: Gene Ontology annotations
Aspect: biological process
Evidence codes: ISS sequence or structural similarity

The covalent attachment of a farnesyl group to a protein.

Genes annotated directly (1):
- cwp1 (geranylgeranyltransferase type 1 alpha subunit Cwp1): involved in, ISS

Identifier: GO:0018343
Synonyms: protein amino acid farnesylation
Parent terms: is a protein prenylation
